DPF1 (double PHD fingers 1)
Homo sapiens, ChEA3 tissue library, heart

Content: genes co-expressed with the factor in samples of this tissue

Co-expressed genes (300):
GPC2, TRIM28, PFAS, TEDC2, TCF3, CNIH2, PAFAH1B3, MCM7, RCOR2, LIG1, SYNGR3, PODXL2, PIF1, KPNA2, TGIF2, RNASEH2A, PKMYT1, FXYD7, CDCA5, NPM3, EFNA4, CHEK2, NELFA, CDC20, POC1A,
NLE1, LMNB2, SULT4A1, MCM2, RCC2, RUVBL1, SNRPB, SALL2, JPH4, CHTF18, SAE1, TK1, KIF2C, CAD, FRAT2, NLRP2, SNRPA, PHF13, KDM2B, LRRC61, SMARCB1, EHMT2, PSRC1, UBE2C, SYT3,
EFNA3, CLDN6, HMGB3, ZNF48, FZD9, KCNQ2, E2F1, HSP90AB1, MAD2L2, ARHGEF16, ERCC2, RMI2, PRKCG, ALYREF, CENPM, ARHGAP39, KIFC1, PHF21B, LPAR2, MYCN, TRIP13, VARS1, ANKRD24, CEND1, UBE2S,
PLK1, AKR1A1, RASSF7, NPAS1, PIMREG, MAP1S, TULP1, NCAPG2, PTMA, PIPOX, ZNF296, ZNF581, NACC1, RHOV, DBN1, C16orf96, PLA2G3, NIPSNAP1, FBXO46, RAD54L, PRXL2B, DDIT4, TTLL12, GTPBP3, SPAG5,
MAGED4B, TRAF7, RASAL1, NMU, RND2, NECTIN2, GLDC, ZBTB12, SPATC1L, KMT5C, CARMIL3, SEPHS1, TMEM125, UNG, ZMYND19, CDCA8, IPO4, SALL3, SLC5A6, NUP62, SSRP1, FBL, NAT14, RNF44, INCENP,
PAK4, ECEL1, ADD2, NUP210, MYBL2, NOLC1, DKKL1, SACK1D, LLGL1, POLDIP3, FOXM1, ACTB, MCM6, TERT, LARS2, ALDH16A1, N4BP3, NUDT10, TCERG1L, CILP2, MTA3, FOXH1, CRIPTO3, SBK1, BAIAP2L2,
STRN4, CBS, PTTG1, PCSK9, VSIG10L, YBX2, RPS2, KIRREL2, CPSF1, COL26A1, RIMS4, ZDHHC22, TMEFF1, CCAR2, GUCA1A, GEMIN4, PHC1, PCNA, SMARCA4, SARS2, SF3A2, DCAF15, SLC25A22, CCNB1, DHRS13,
LAS1L, THOC6, DCAF12L1, H2AX, ZNF74, TRAF2, GYG2, SV2A, SLC2A1, PAK1, PBX4, FBXW9, UTF1, NYAP1, DHX34, WDR5, SOX12, SLC25A6, HRH3, PGAM1, GMNN, CNPY3, TIMELESS, CERS1, GABRA3,
RAVER1, PIAS4, MIR1915HG, SOX8, WDR18, SCG5, CD24, SLC25A5, FCHO1, TMEM9, RTN4R, ERF, GABRQ, POU5F1, SYT6, CTXN1, GSTZ1, PRELID1, GAPDH, STX1B, KIF5A, KREMEN2, LMNB1, RRP1B, KLF16,
TRAPPC6A, CHCHD6, RPS6KA1, CAMKV, EIF4EBP1, PRMT6, GGCT, CCDC24, BRSK1, ALPG, CARMIL2, GEMIN7, CELSR3, PFN1, DPP3, LSM4, KATNB1, ECEL1P1, BLMH, PLCXD1, FAM220CP, FA2H, NLGN3, CENPH, FNDC11,
PASK, PMAIP1, TAF6, GDPD2, KHSRP, ZWINT, SAPCD2, DDX11, CDCA4, FANCE, CDC25A, LHFPL4, RP11-240B13.2, CSTF2, PPP4C, XRCC3, SMARCD1, CCNB2, CCDC137, BOD1, NUDT11, AEN, COX6A1, APBA2, ARMC6,
SOX2, EDC3, BUB1B, RCE1, EPHX3, PAICS, FSCN1, FBXL12, LLGL2, IMPDH2, CENPVL1, RP11-141O19.1, FGD1, KRTCAP3, RAB34, XRCC6, ORC1, RNPS1, CCT2, CRIPTO, VASH2, RUVBL2, THOC3, CCT5, RPL18
